Organism: Mus musculus (genes given as human orthologs)
Source: Harmonizome dataset MPO Gene-Phenotype Associations
Set type: phenotype
Association: gene-phenotype associations from phenotyping studies of knockout mice
Measurement: association by various assays depending on phenotype

Genes (11):
FGF9, FGFR2, FGFR3, GDF6, IFT88, ITGB1BP1, KAT6B, LMNA, LMNB1, MMP2, VEGFA

Set: abnormal coronal suture morphology
any structural anomaly of the dense, fibrous connective tissue joint between the parietal bones and the frontal bone (Mammalian Phenotype Ontology, MP_0003840)
Link: http://www.informatics.jax.org/searches/Phat.cgi?id=MP:0003840
